H3K27me3_kidney epithelial cell_hg19_2
Homo sapiens, Harmonizome dataset ENCODE Transcription Factor Binding Site Profiles

Set type: transcription factor binding site profile
Association: gene-transcription factor binding site profile associations by binding of transcription factor near transcription start site of gene in cell line
Measurement: transcription factor DNA-binding by ChIP-seq

Genes (2173):
CAMK2A OTOP2 MBNL1 CLSTN2 CHGB ENTPD3 MIR642B LINC00319 PADI2 ANKRD40CL LCN10 CIMAP1D BLMH LOC284395 NCCRP1 GPR37 NKX2-4 OTX2-AS1 GABRB2 MIR4500HG MT1H CPNE5 ADRA1D MAG LDLRAD1
HAND2-AS1 MIR449C DLG5 FGF19 DUOX2 ANKRD27 MIR206 CD3D INSRR KRT18P55 EGFEM1P KCNA1 NEFM GRID2 MIR219B CEND1 IQSEC2 LAMC3 LY75 ADAM22 GPC5 MAST1 DACT2 DNAH11 CNTNAP5
KCNH4 ARHGEF7 MIR1257 CPNE9 CCNO NAT16 MAPKAPK2 PALM3 FBP1 DOCK10 FAM169A KCND3 GREM2 HS3ST1 NAP1L2 CD8A MUC12 MIR572 ANKRD63 LTF NMU TEKTL1 NALF2 AMPH GRIN1
INSYN1 LRRC36 FEZF2 MEG3 ANKDD1A FGF10 DUSP4 CFAP100 AQP5 KANK4 KCNC3 MUC6 CERKL FLJ33534 NID1 ISLR2 AGBL4 DPF1 MEOX1 CCDC166 HTR1A CYP4X1 CYP2A13 OR51D1 ELAPOR1
DCTN2 NR5A1 CCDC183 ABO DES HCRTR1 CLSTN3 FLJ16779 CYP4F22 CALCB GABBR2 LRRC4B ANGPT4 MLXIPL ERG MIR2682 ELAVL2 MFSD6L LRRC75B CWH43 BAIAP3 A1BG CPT1C ITPKA MIR3687-1
C1QTNF1 ACTC1 FAM135B MIR670 ONECUT2 DIO3OS ABCC6P1 CPLX1 DLEU2 SHISAL2A CNTN1 LEP MYH14 ASCL2 LINC00596 FOXA2 INPP4B GCOM1 A1BG-AS1 SLC60A1 LEF1 HEY1 MIR4526 MIR935 GALNTL6
KRT72 NRIP3 LYPD6B ECRG4 CACNA1C NUP210P1 ENTPD2 TAMALIN CR2 IQGAP2 LOC389332 GLDN NEUROG2 MIR124-3 GFAP TSPOAP1 LOC100132215 CBX8 GAL3ST1 ALKAL1 EML2 CHSY3 DLX1 NKX2-3 OSR2
FADS3 HCN2 DRAXIN CLXN OTOP3 ICAM4 ELAVL4 GRIN2C FOXE1 CFAP74 GPR3 KIF26A MARK2P9 LRRTM1 LOC494141 KLK4 FBXL8 ALOX15 CXCR4 TMEM132E-DT MED31 CTNNA2 ARHGAP36 IRF8 MGAT3
NFATC1 GDF6 EN2 EBF3 ADCYAP1 ILDR2 GFI1B GNG4 CDKN2A-AS1 ENDOV EREG COL25A1 FZD8 CHRNA3 GP1BB HS6ST3 F2RL3 ISL1 MCF2L2 COL23A1 IRX2-DT OLFM3 GRM3 CLEC4GP1 ACP5
IGDCC3 TMEM266 ACOT11 CKMT2 LOC149950 HERC5 GRK3 CNGA3 HOTTIP IRX4 IGSF21 BAALC GNAL GATA5 NFE2 NINJ2 COL6A3 EFHD1 NKAIN1 AQP3 GDNF COL20A1 MIR663B CYP2U1 MAN1C1
DSC3 KCNK17 MIR375 GRWD1 GSC2 ADCYAP1R1 GP5 ACADL ASIC4 DISP2 MIR1179 FRMD4B ENTREP1 HDAC9 MCEMP1 FOS GJA4 DGAT2 INCA1 CNN1 AGT IKZF3 B4GALNT4 FFAR1 TAFA4
BMP3 HAR1A ETV7 KIAA0319L LGI4 NKAIN3 GAL MMD2 AHCY DRD4 HBA1 NTM LBX1 ADGRB1 IKZF1 MIR212 FAM47E-STBD1 LRRC55 MFSD2B CREG2 DLX3 LIN28B DEGS2 DOC2A GPR150
MFRP FAM170B NPAS4 AQP4 HCN4 GSX2 ABHD12B CLVS1 MIR346 AGAP2 CSMD2 MARCHF4 GFPT2 FAM163A ESRP1 ITIH1 ATP1B2 CAMSAP3 INSR MAFG CCDC184 GRTP1 DEFB127 ELAVL3 PGGHG
CACFD1 C17orf107 GALP GPR78 AKR7L NCDN CDH1 GCM2 DHH GALR2 FREM3 ASTN2 EGLN3 HBZ NEUROD4 HTR7 CYP27B1 FMNL3 CHST13 EBF2 MEIOC GPR162 MIR4488 NCR3LG1 AIFM3
CELF6 FXYD7 COL19A1 ACO1 KCNG4 OTOF NPY4R MIR137 MCIDAS ADAM33 LHX6 LGR6 KRTAP5-3 DYDC1 NKX2-1 OPRD1 AGAP7P GJA3 EPHB3 GPR149 IGF2BP1 BTBD17 NTF3 GNA14 MIR9-1
METTL24 ECEL1P2 KCNS1 CYP26A1 FEZF1 OCA2 LHX4 FZD1 COL26A1 GJB2 ADORA2A KCNS3 BMP1 ASCL4 GRIN2D CSPG5 CFAP276 NKX6-3 LINGO4 CCDC185 DGCR5 KCNH7 ADCY4 CELF5 GABRA2
EN1 HRH2 C22orf31 DOC2GP HES7 ITGB4 NMNAT2 C2CD4B CBX4 CAMK4 EPAS1 CREB3L3 TAFA2 DLX4 BAMBI BEST2 OBSCN NR0B1 GCGR OR2K2 CLRN2 NOVA2 NKX1-2 CXCL13 ACVR1C
B4GALNT3 FFAR4 GABRB1 ATAD3C NEUROG1 NPY2R MPZL2 FBXO39 DOK5 BRD3 IL17C COL12A1 ARVCF ANO1 CDH23 PEAK3 FGF8 MSX2 HSPA6 HCN1 NKX6-2 EPOR ADORA2A-AS1 LZTS3 CCDC63
CYP17A1 IRX6 OPCML LOC643201 COLGALT2 COLEC12 BMP7 FAIM2 BMP6 C19orf73 GAB4 LINC00052 IPMK MYOCD DGKI ANKRD55 CADM3 NPAS1 FBN3 MIR129-2 CHRNG GPR25 ASPG LINC00028 FIGLA
ADAMTS2 LRRFIP1 CHRNB2 C1orf115 GNMT MYOM2 MDGA2 OTOP1 CHRNA7 KLHL40 MIR124-2 PLPPR1 DPY19L2P4 MCTP1 HCRTR2 DMRT1 CHST7 APLN LRRC75A C2CD4D HAPLN3 BEGAIN TMEM277P LMX1B OXTR
ATOH8 DOCK8 CCDC140 FOXD2 CRISP2 E2F8 KIRREL2 NPY HAS1 FAM184B CRMA ADCY5 MLN LRRC14B AQP6 ALG11 MT1JP EPHA4 GREB1L ARHGDIG CTNND2 ASIC2 JCAD MELTF GAL3ST2
FEV GLTPD2 CERS4 GALNT9 NKAIN4 FZD10 FERD3L FOXB2 HBA2 GRID1 NEFH NETO1 MIR4750 CYP1A1 CFAP144 HIC1 NAP1L3 ATP2C2 MIR4281 HCG4 FRMD4A MIR3131 HHIP LRFN2 LMOD1
BSND BATF3 EPOP ATP12A MIR663A NPTXR CPNE7 KIAA1755 GABRA4 CAMKV ANKRD20A11P LAG3 CKM LINGO3 KNCN CRB2 MIR4277 HTRA3 NOLC1 BICDL2 MAB21L1 LOC400548 CA8 KRT9 CELF4
LOC407835 NPPC IRF4 APLP1 GPR4 KCNK9 AHSP MPO COL9A3 NXPH1 CD14 HPCAL4 MAPK8IP1 CXCL16 ADCY8 GDPD5 NOTCH3 COX6B2 LOXHD1 MATN2 GNAO1 CRACDL MIR34B OSR1 MCOLN2
CMTM2 HOXB13 FRMPD1 HSD11B1L LOC728392 MT1G ABCG2 BHLHE22 LOC100128239 MMP28 HRH3 OVOL2 ERICH3 AJM1 TLCD3B KCNK4 GBX2 LOC554223 MRAP2 C1QTNF4 KCNS2 NOS1 KRTAP17-1 DAB1 MSC
GFRA2 FRMD3 MYO15B CFAP92 LHX9 ADM ELMO1 MARCHF11 MAK LOC286189 CIMIP5 DACH1 CHRD MGAT4A GYG2 CD302 PLPPR4 GNG7 ELOVL7 DMRTA2 LGI1 CARNS1 ATP7B CDHR5 NCAM2
FLRT2 MMP25 GLP1R MAFB KY CALCA RIPOR2 BMP10 KLC3 GPR26 BSX CD164L2 ANPEP MYCL ALOX15P1 CFAP77 GUCY2D DLEC1 NKX6-1 CTPS2 PAQR5 IL9 C1orf159 MAPKAPK3 DACH2
MYF5 C2CD4A FLT3 EPHA6 ADCY1 BICDL1 LOC646862 GATA3 LGR5 KCNB1 CA10 MAST4 KRTAP10-6 MDK OPALIN FOXG1 CES1P1 C11orf96 HS3ST4 CACNG3 NOVA1 INSYN2A ANKRD20A8P CD300LD DNER
GRIK1 CRLF1 ITGA8 LINC00466 KCNA4 BCL11B HOXC12 KCNK5 EGFLAM NRG3 ATP2B2 CAMK2N2 BTN1A1 C7orf57 DLL4 ACOXL AFDN AMBP COLQ MTMR7 MIR3665 CYP4F11 GRHL3 KALRN IL27RA
PAPLN GRM6 ANKRD18DP PVALEF DRC2 LOC100132891 CCDC110 MIR3621 ABCA17P NPR3 ADAMTS18 MIR4285 EDAR NGFR CRYGN CMKLR1 DBX2 LOC643387 GATA6 CHRND AMDHD1 NIPAL4 CR1L CCBE1 KREMEN2
KCTD19 CYP24A1 KANK3 MDGA1 FXYD3 GNAS-AS1 P2RX5-TAX1BP3 CCDC170 ADGRL1 KIF1A NFIC AOC4P KRTAP10-3 C1QB LGI2 DIO3 CLDN9 DUSP9 CD200 CACNA1G ARRDC1 MECOM CLK3 GFRA3 ABAT
ANKS1B NDUFS2 GAD2 FOXB1 CADPS KLF15 MMP17 MAPT NEUROD1 MST1P2 CDH7 GGT6 FIBCD1 GATM CD1D FBN2 CARTPT MGC45800 KNDC1 CECR7 PANX2 MEX3D NEURL1 BMP4 GIMAP8
PAK6-AS1 HEY2 MEGF11 NKD2 GLT1D1 MYO3A CABP4 LMX1A PALM2AKAP2 CPLX3 EPO RUBCNL CCDC136 IL20RA P2RY1 DUSP26 DUSP15 MIR4321 LDLRAD4 CRIP3 NHLH1 L3MBTL4 BHLHA9 ACKR3 KCNG3
NAV2 FGF18 ITGAL DDX25 BMP8A LCE1A INA GABRG1 NTN1 EBF1 GPR153 NCAPD3 CKB LOC392232 NRARP FAM133A FOXD3 CMIP CNTNAP1 LOC146513 HELT MIR3945 FAM120A2P NDRG2 MCF2L
KAZN ATP2A3 AMER2 CBLN2 ADM2 C5orf52 LOC729911 CASR MIAT OTX2 CNIH3 MAT1A DUOXA1 NECAB2 CERS1 PAX6-AS1 NXPH2 NFAM1 LOC283856 AMER3 PHF24 ACP1 HOXC13 EGR2 MAL
EPHB1 LDLRAD2 CLIC6 MAPK4 E2F2 FOXQ1 HSPA4L GSTM5 ICAM5 CDX1 CHRM4 CA14 DPYSL4 DACT3 DIRAS1 CNNM1 ATP6V1C2 GLS2 LRRC26 MIR34C JAKMIP2 CITED1 BRF1 ADRB1 LHX8
CCDC88B LUZP2 GPRIN2 KCNH3 HAND2 CNTN4 P4HA3 ALOX15B KCNN3 GNG13 LOC285484 ADARB2 MIR149 EPHA8 ADAMTS20 MYH11 KCNC1 FAM222A FAM131C LOC728739 NKAIN2 GAB3 NMRK2 CHD5 COL6A5
KCNMB4 PAMR1 BMP8B HRK BCL11A ISM1 LAMA1 AMIGO3 MYBL2 MOGAT1 JAG2 HES2 GHR CACNG8 EVA1C CYP26C1 IGSF9 ASGR1 NWD2 CLDN7 CBLN4 CNFN LOC151174 MCHR2 C11orf87
CALY GPR63 ADAMTSL2 IRX3 DLX6-AS1 JAM2 CUX2 NR3C2 KCNJ6 LYSMD2 CACNB2 CCDC177 LOC100288748 NRN1 FCER2 CALB1 ITIH5 MIR132 ADAM23 HECW1 GPD1 ANK1 GAREM2 FAM181B C2orf72
ANKRD65 AQP10 LINC00273 EML5 COL21A1 CPVL IRX2 CCL19 APCDD1 EMB NTRK3 KRT7 KCNQ1 CCNA1 GALR3 APC2 COL15A1 MC5R HOXD13 KIAA1210 KREMEN1 CISD1 INHBB NCALD CRABP1
NRGN GABRA5 CLEC11A MROH6 MMP21 LMNTD2 CD177 FAM238A BMI1 HIF3A IL1RAPL2 ADRB3 ENPP6 COBL GDF10 ELAPOR2 GPM6A MIR4520-1 HAPLN2 OTP FRZB DRD2 DPYSL2 LINC00485 MXRA5
DOK6 EVX2 NEFL DNALI1 ATP8A2 HEMGN CNTFR MICOS13 CERS3 LRRC3B GARIN1A ELANE HID1 MED12L FOXA3 ERBB4 KCNQ5 CPLX2 ACTN2 KCNK3 HTRA1 GPR62 ABCC13 UQCC4 LRAT
LRP2 FRRS1L GRIN3A CNTNAP2 LTK C10orf71 OTOS KIF5A KRTAP5-6 ACHE CFAP45 FLT1 HMX3 CDO1 KCND2 NPDC1 HTR1B MEGF6 MYO7B ADIRF MALL JPH4 CNTN5 DEFB1 CFAP52
C17orf100 CDHR4 IL17RB NPB CRTAC1 FSTL4 ANKRD33B AGAP11 CLDN5 MASP2 CAMK2B SHISAL2B FAM81A HS3ST6 CIMAP1B MIR3150A GABRQ BCL2L14 ECEL1 LOC283070 FST LINC00229 LRRC30 EPHA10 DLX2
CA7 DKK2 CIMIP2A F13A1 MRPL23-AS1 OVOL1 FGF23 B3GNT7 KCNH2 MARCHF1 IRX1 LOC401463 KCNK12 ANKRD36BP2 EPB41L4B NCAN FZD9 CDC20B CD34 ANO3 IL17REL MYO5B EGFL6 ARHGAP44 FOXA1
ADARB1 MINAR1 EGR4 TENT5A CDH8 MPPED2 C16orf89 IFITM10 COL14A1 EMILIN3 HES6 LOC283731 NRCAM FAM78B MOS DLEU7 CYB5R2 FAM89A EMX1 LOC643923 NKX3-2 TAFA5 FRAT1 KISS1R NPTX1
KCNA7 KSR2 C1R MGARP KCNIP1 FAM131B MATN4 CORO2B HOXD12 NDRG4 MSX1 GIPC3 CHGA LY6H CCDC39 HTR5A FLJ44511 ITGA9 ESAM IGF2-AS KCNJ4 FOXH1 DUOXA2 C14orf132 INSM1
MIR483 ALOX12 GRHL1 PAQR4 LRFN5 NTN3 AQP8 PANX3 JPH1 FGF22 CA5B CHRNA4 ASIC1 CRIP1 OLIG2 CDH2 LHX3 LOC644189 AIRE MLNR C1QL4 MRPL52 EOMES HTRA4 MIR4508
FOXF1 BIK CD47 DLGAP1 DNAJC22 LKAAEAR1 DIPK1C ATP1A2 FA2H GUCY1A2 ABCA3 COCH GNG8 C14orf39 NPPB CRYBA2 LONRF3 CACNA1B KCNT1 FXYD1 DLG3 EPN3 LRRTM3 CXCL14 CPXM1
MAFG-AS1 MIR203A KIF19 FGR KHDRBS2 CA4 MIR203B MATCAP1 ACOT12 MAGEL2 CCNE2 DMRT3 MMP23B NR2E1 CHST8 KCNK10 HS3ST2 EPHB6 BCL2L10 CCKBR MTNR1A LRATD1 MIR9-2HG CACNA2D3 MIR4783
CLEC2L ACP7 KCNJ9 GNAO1-AS1 MAPRE2 BTG4 OLIG1 NPHS2 AVPR1B BRSK2 BEND4 FOXE3 ALX4 ESYT3 MIR7-2 COMP LAYN FKBP4 MAPK15 GASK1A GOLGA7B GDAP1L1 CBX7 KCNJ12 COL9A2
GABRG3 CTXN2 HBM FOLH1 LOC63930 GBGT1 GPR27 DNAI2 CPZ HUNK BCL2L11 BSN ADAM11 LRRC3 PAQR9 ADGRA1 BLVRB GAD1 LHFPL4 DLX6 CHRM2 CLUHP3 CELF3 NHLH2 BEAN1
NPW GMPPA HAND1 ARHGAP45 ENHO LCE5A GRM1 AMN ADGRB3 F5 G0S2 DYDC2 LEFTY2 IL10RA LHFPL3 EVX1 ANKRD30BL ADGRG2 ADGRA2 GABRD ESM1 LINGO1 CA9 L3MBTL1 POU2AF3
ELN LOC100294362 NOTO BHMT NSG1 CYP2E1 ADRA2A ANO4 MAF CFAP90 ASRGL1 MTHFD1 LMF1 FAM162B FOXI2 ANO2 FAM241A MARVELD3 HSD11B2 APBA1 GABRB3 MIR9-3 CIMAP1A FOXJ1 CHL1
ELOVL4 LOC389247 GPR139 AMH HOATZ GPR12 CDC27 NR4A2 GRIA2 NID2 MATN3 BMPER CAMK1D DSCAM MYF6 DGKZ DNM3 PACSIN1 ETNPPL KCNC2 ADAMTS15 KLHL1 LIN28A MEX3B FAM153CP
AGTR1 CPXM2 DLL3 CPEB1 CASZ1 CYP26B1 LRRC73 GSAP LOC100130238 CHRM1 ISM2 CLVS2 AVP GSX1 CACNA2D2 FLRT1 CCDC180 ABCG4 MCC ADAMTS17 MAP2K4 CDC42EP5 LOC100129924 LRRN2 INKA1
KIAA0087 IGFBP3 DOCK8-AS1 LRRC2 BRINP1 KDELR1 CHP2 MSI1 KCNIP2 AFDN-DT LCNL1 DGKK LOC100192426 AVPR1A CADM2 MGAT5B GUCY2EP BCAN ATOH1 CISH KCNB2 PAPOLB CCK FOXN4 DNAAF11
CDX4 LINC00574 DNAH8 LHX5 OTX1 DSCAML1 ITGA11 FGF4 FBLN1 FNDC5 PAK5 HP GIPR HDAC5 CPT1A MYO5A IL17A CH25H NPTX2 INTS4P1 HCK ANOS1 MIMT1 RETREG1 GIPC2
ESPN KCNQ1DN NOL4 LINC02875 EBI3 MNX1 ADRA1A C1orf94 FCHO1 MEGF8 KLF1 HSF4 NXPH4 CACNA1E LINC00421 CDK5R2 COXFA4L2 MMP24 MAST3 MEDAG ARHGAP27P1 FIBIN NMUR1 C12orf56 LINGO2
KBTBD13 MATK LOC643802 EFCC1 LOC375196 MYB NODAL MT3 MAFA MLYCD IGSF9B FAM163B NRG1 GALNT3 CIMIP1 OLIG3 FAM43B DKK3 CPAMD8 GGTA1P ARHGAP20 CHRNE NKG7 NT5C1A DPP6
ANGPTL6 LOC100130992 GNAS FREM2 DNASE1L2 LMO1 NPM2 ESX1 CHDH ALX3 EFNA3 MIR3648-1 CDH15 CBLN1 CDH12 EYA4 GABRA1 AOX1 KIAA0319 CD7 CSMD3 ADAP2 BRINP2 HTR2C GRP
TEDC1 LRRC71 LOC729966 ANKRD29 ALKAL2 ADRA2B HEPACAM KCNJ5 NRIP2 KL GRIK2 CCND2 AOC3 FGF5 ARID3C DRD1 CLEC14A GRHL2 LMTK3 KCNK13 FAM167A FADS6 GLIPR2 FGF3 ADAMTS4
ANKRD26P3 CACNA1A ADGRD1 HSPB7 FOXD4 ERN2 MIR4801 LOC284798 METRNL PAK3 LAMA2 GAL3ST4 EPHA5 FLT4 ANO9 KCNJ10 NPR1 MYZAP NTSR1 MEF2B C1QTNF12 LOC653486 NHLRC1 C1QL2 KCNV1
B3GNT4 CD38 EBF4 MARK4 ADGRD2 H2AC2P AQP4-AS1 MADCAM1 NIM1K GPM6B MIR1258 GPNMB IGFL3 FSCN2 OSBP2 CCDC172 FGD3 SYNE3 MTNR1B FCGR1CP FAM20A FBXO41 LRTM2 GATA2 LRRN4CL
CR1 CCDC85A AKR7A3 CFAP91 FRY CRYBG1 ASTN1 OTULINL NMBR P2RX5 GRAMD1B MSMB C8orf34 ALX1 IFNA5 GATA4 NICOL1 LOC440461 SACK1F C10orf53 BDNF BARHL2 NECAB1 LRCH2 LHCGR
HERC3 ASIC3 ACTN3 FOXP2 ANKRD34B HLX NGB KCNH8 KCNC4 GPATCH1 ABLIM2 ACE HAPLN4 C12orf42 GRM8 HBQ1 KRTAP9-1 KIT NPNT GPR158 CACNB4 GRM7 FGF6 GFER BAHD1
CLDN11 L1TD1 IHH KCNG1 MN1 GPR88 NRXN1 IFI30 CHN2 CRY2 LOC100507424 MIR4311 NPY1R PLPPR2 ELOVL2 CD83 GAS7 CEP70 GRIN2A AKAIN1 KCNN2 LRP1B HPSE2 FAM3B COL27A1
DNAH1 LINC00173 ANKRD19P EIF4E1B HMGCLL1 LARGE2 ADAMTSL4 MYOD1 CIDEA ALDH1A2 KCNQ3 KLF4 ANKRD35 NXPH3 LOC283194 EMID1 ASB16 DBX1 EMILIN2 EIF4E3 FOXI3 NELL1 FBRSL1 FOXL2 LRRC38
COL24A1 NR6A1 DCLK2 GLRA1 ABCC8 ADAP1 C1QL1 KLHDC7B GRIN2B STUM CHAD HS6ST1 KCNIP4 CDX2 HES5 KCNA3 EGR3 EXOC3L2 MKX LOC284950 CASKIN1 DUOX1 FHOD1 CCDC3 CADM4
FBLN2 LRRN1 FOXD4L5 ASCL1 FLT3LG GRIA4 HAP1 NKX2-5 CCDC38 ATP1A3 MCOLN3 CACNA1D MYCN AJAP1 KCNJ3 BCL6B BRINP3 C3orf70 DLL1 GNAT1 CALML6 CEMIP HVCN1 CHAT DOCK3
NPFFR1 LINC01558 LOC283038 GAPDHS NEURL1B B3GNT3 CACNG6 KDM7A KLF2 ONECUT1 MIER2 CGREF1 EEF1A2 ANK3 DEPTOR H1-0 CD72 GJD2 HPN BEX1 ACAN GSC DIRAS3 DEFB124 FLJ22184
BARX1 LVRN JAKMIP1 AMZ1 FGF17 ARX OGDHL MIR1181 LOC100129620 CCDC42 MIR219A2 CFD NTRK2 MIXL1 FOXF2 ALK MYO7A OLFM1 ASPNAT MCF2L-AS1 CRMP1 EYA2 GHSR DPYSL5 IL12RB2
CERCAM AFAP1L2 P2RX2 BSN-DT LGI3 ATP6V1B1 CALCR PGCKA1 BSPRY IRS4 LOC145845 ADAMTS16 CACNG2 GAP43 CABP7 IRX5 GPR83 DMRT2 HSPA12B FRMPD4 FAT4 B3GAT1 BCL2 CLDN23 MIR4520-2
DLX5 CHRDL2 MARCHF3 LINC00092 FBLN7 DTX1 CHADL ACTL6B ADAMTS8 LMO3 C1QTNF5 NKX2-8 CEBPA KIAA1217 ANKRD6 ASPHD1 NLRP6 EFEMP1 LINC02249 MAP7D2 CD300A NOXO1 COL5A3 CMTM8 CALB2
CCNP LDHAL6A IGFBP1 ARHGEF15 APCDD1L ERICH1 GLB1L3 ACVRL1 ACSF3 PLPPR5 C5AR1 MIR1247 CHRDL1 FAM43A OLFM2 AP1S2 BARHL1 DLK2 MDFI GREM1 IFITM5 EPHX3 FNDC1 GPC3 ASXL3
DGKG LRRC10B GRIK3 AP1M2 MIR9-2 GFI1 C10orf88 MYBPC2 NPL HAPLN1 GDF1 HLF DISC1 FBXL16 NKPD1 ANKRD34C CHST1 GRIN3B CST7 MSX2P1 GPR101 KCNJ8 ARHGEF4 DOK1 MIR4449
ANO7 ADRA2C NRG2 ARC FZD3 EFCAB12 CILP2 KCTD8 CXCL12 CNNM2 KLHL33 LINC00588 DCC FBXL21P CDH18 JAM3 GRIA1 ARHGAP25 MOGAT3 CLDN3 MIR3529 CTLA4 LOC100287846 C1QL3 CYP1B1
KLF14 MAB21L2 CCDC175 MEG8 MYOG B3GNT9 KLHL35 MIR4257 GPRC5B LAMP5 KIF5C HMX2 MAD2L2 MCHR1 DLK1 PABPN1L ADD2 CDH3 EEF1DP3 BOLL LIM2 ADCY2 CELSR3 MIR1253 NPAS3
LPL OXT HOXA13 CNKSR2 FGF14 KCNF1 APOB COL1A1 ALOX5 GFRA4 GPR143 HTR6 KCNE4 LOC440896 CDH11 IRAK3 MSLNL MUC4 CLMB LOC100132111 NCAM1 CACNG4 CCNI2 MPPED1 LOC200726
NPBWR1 DCHS2 C16orf82 LRRC25 HLA-H GSG1L CRHBP KIF1C MIR4683 CNMD NDNF KCNA6 EML6 DPYS MGC16275 NEUROG3 MIR1-1HG CLCNKA OXGR1 CAPN5 FGFR3 TMEM121B ADM5 ALDH5A1 CORIN
OPRM1 NR4A3 LINC00261 MT1M ADAMTSL3 GJB6 NR5A2 LINC00473 ATP8B2 KLK10 C1QTNF2 MIR4499 C1orf87 GPR50 GLB1L2 LMTK1 MACF1 BTG2 LOC284837 B4GALNT2 KDR LORICRIN MIR184 CNPY1 HES3
ICOSLG HTR1E GRM2 MIR4787 ISL2 LONRF2 GDF7 ESRRG GBX1 AFF2 GALNT16 NKD1 LHX2 ADGRE2 ADAMTS14 GALNT13 EFNA2 CHST6 MIR3185 OVGP1 JPH3 MYRIP ATXN8OS KHDRBS3 CABP1
LYPD3 AP3B2 NEUROD2 CRISPLD2 C2CD4C KCNK15 FANCI CRH LOC100289656 B3GAT2 CRCT1 NKX2-6 DDAH2 BTBD3 CIROZ CDC37 NEXMIF HPCA DCHS1 CACNA1H ANKRD24 DOK7 FBLL1 ALPL ING2
CNR1 ADAM8 MIR124-1 GPR6 MEOX2 ADAM5 BAALC-AS2 MIR3663 ARL5C FBXL15 ATXN7L2 CLEC4G ELMOD1 HECW2 AHSG LOC400620 HSPA2 ATCAY KRT81 FNDC8 C3orf80 ACSL6 BMAL1 LPAR3 NOTUM
COLCA1 MIR3150B FOXL2NB GPR160 KLRG2 ITPRIPL1 GALR1 MAP1A HR FAM78A HAAO LY75-CD302 HAMP C1orf53 CTSH MEIS3 MAP6 NBPF1 KCNN1 GJC3 COX4I2 BARX2 CYGB MEIS2 MESP1
GRM5 KCNAB1 HES4 CNIH2 COL2A1 GPR157 NNAT DANCR NPAS2 EFNB3 NTNG2 MIR596 ELOVL3 AR MYOZ3 IL17D LYPD5 GADL1 MAPK8IP2 KRTAP5-11 MANEAL HPDL OPRK1 DAAM2 FLI1
KCNA5 HAR1B CSMD1 LINC01551 DCLK1 NKX2-2 MYCNOS CD8B GREP1 DDN BHLHE23 APOE LAMA4 CDHR1 CRACR2B ERAS NLGN4X INSM2 B4GALNT1 MT1A CPNE4 IQSEC1 ACTA1
